Organism: Homo sapiens
Source: Harmonizome dataset HMDB Metabolites of Enzymes
Set type: metabolite
Association: protein-metabolite associations by manual literature curation
Measurement: association by literature curation

Genes (34):
- APOA1 (apolipoprotein A1)
- APOA4 (apolipoprotein A4)
- APOA5 (apolipoprotein A5)
- APOB (apolipoprotein B)
- APOC3 (apolipoprotein C3)
- APOE (apolipoprotein E)
- CD36 (CD36 molecule (CD36 blood group))
- CEL (carboxyl ester lipase)
- CES1 (carboxylesterase 1)
- CETP (cholesteryl ester transfer protein)
- CPT1A (carnitine palmitoyltransferase 1A)
- CPT1B (carnitine palmitoyltransferase 1B)
- CPT2 (carnitine palmitoyltransferase 2)
- DGAT1 (diacylglycerol O-acyltransferase 1)
- DGAT2 (diacylglycerol O-acyltransferase 2)
- LIPA (lipase A, lysosomal acid type)
- LIPC (lipase C, hepatic type)
- LIPE (lipase E, hormone sensitive type)
- LIPF (lipase F, gastric type)
- LIPG (lipase G, endothelial type)
- LPL (lipoprotein lipase)
- MGLL (monoglyceride lipase)
- MOGAT1 (monoacylglycerol O-acyltransferase 1)
- MOGAT2 (monoacylglycerol O-acyltransferase 2)
- MOGAT3 (monoacylglycerol O-acyltransferase 3)
- MTTP (microsomal triglyceride transfer protein)
- P4HB (prolyl 4-hydroxylase subunit beta)
- PLB1 (phospholipase B1)
- PNLIP (pancreatic lipase)
- PNLIPRP1 (pancreatic lipase related protein 1)
- PNLIPRP2 (pancreatic lipase related protein 2 (gene/pseudogene))
- PNPLA3 (patatin like domain 3, 1-acylglycerol-3-phosphate O-acyltransferase)
- PNPLA4 (patatin like domain 4, phospholipase and triacylglycerol lipase)
- SLC27A1 (solute carrier family 27 member 1)

Gene list: TG(18:2(9Z,12Z)/18:3(6Z,9Z,12Z)/20:4(5Z,8Z,11Z,14Z))
Link: http://www.hmdb.ca/metabolites/HMDB52640
